Compounds and their targets, DGIdb
Organism: Homo sapiens
Each line gives the genes, then the name.

IL12RB1 (TdgClinicalTrial); IL12RB2 (TdgClinicalTrial); FN1 (TdgClinicalTrial) -> AS1409
IL13 (PharmGKB); HLA-DRB1 (PharmGKB); IL4R (PharmGKB) -> Hepatitis vaccines
IL13 (TTD); IL4 (TTD) -> PEGylated pitrakinra
IL13 (TdgClinicalTrial) -> DECTREKUMAB
IL13 (inhibitor; ChEMBL, TTD) -> LEBRIKIZUMAB
IL13 (inhibitor; ChEMBL, TTD) -> CNTO-5825
IL13 (inhibitor; ChEMBL, TTD) -> QAX-576
IL13 (inhibitor; ChEMBL, TTD) -> ANRUKINZUMAB
IL13 (inhibitor; ChEMBL, TTD, TdgClinicalTrial); IL13RA2 (TTD) -> TRALOKINUMAB
IL13 (inhibitor; ChEMBL, TdgClinicalTrial) -> TNX-650
IL13RA1 (antibody; GuideToPharmacology) -> EBLASAKIMAB
IL13RA2 (TTD) -> MB-101
IL13RA2 (TTD) -> MULTI-GLIOBLASTOMA-PEPTIDE-TARGETING AUTOLOGOUS DENDRITIC CELL VACCINE ICT-107
IL13RA2 (TTD); IL13 (inhibitor; ChEMBL) -> CENDAKIMAB
IL13RA2 (binder; ChEMBL, TdgClinicalTrial); IL13RA1 (binder; ChEMBL, TdgClinicalTrial); IL4R (binder; ChEMBL, TdgClinicalTrial) -> CINTREDEKIN BESUDOTOX
IL15 (NCI) -> IMMUNOADJUVANT
IL15 (NCI); CP (NCI) -> CELL SURFACE ANTIGEN
IL15 (TdgClinicalTrial) -> AMG0714
IL15 (inhibitor; ChEMBL, TTD) -> ORDESEKIMAB
IL15RA (TTD) -> ALT-803
IL15RA (agonist; GuideToPharmacology) -> IL-15
IL17A (TTD) -> SCH-900117
IL17A (TTD) -> ANTI-IL17A MONOCLONAL ANTIBODY CJM112
IL17A (TTD); TNF (TTD) -> ABBV-257
IL17A (binder; ChEMBL) -> CJM-112
IL17A (inhibitor; ChEMBL) -> PERAKIZUMAB
IL17A (inhibitor; ChEMBL) -> AFASEVIKUMAB
IL17A (inhibitor; ChEMBL) -> IZOKIBEP
IL17A (inhibitor; ChEMBL) -> SECUKINUMAB
IL17A (inhibitor; ChEMBL, TTD) -> VUNAKIZUMAB
IL17A (inhibitor; ChEMBL, TTD) -> IXEKIZUMAB
IL17A (inhibitor; ChEMBL, TTD); TNF (inhibitor; ChEMBL, TTD) -> REMTOLUMAB
IL17F (inhibitor; ChEMBL, TTD); IL17A (inhibitor; ChEMBL, TTD) -> BIMEKIZUMAB
IL17RA (TTD); IL17A (TTD) -> CNTO-6785
IL17RA (antibody, inhibitor; ChEMBL, GuideToPharmacology, TTD); IL17A (TTD) -> BRODALUMAB
IL18 (NCI) -> SYNTHETIC HUMAN PAPILLOMAVIRUS 16 E6 PEPTIDE
IL18 (TTD); MS4A1 (TTD); SCN11A (TTD) -> Iboctadekin + rituximab
IL18 (inhibitor; ChEMBL) -> TADEKINIG ALFA
IL18 (inhibitor; ChEMBL, TTD) -> GSK-1070806
IL18 (modulator; ChEMBL, TTD) -> CAMOTESKIMAB
